Organism: Homo sapiens
Source: Harmonizome dataset NURSA Protein Complexes
Set type: protein complex
Association: protein-protein complex associations by identification of protein in complex recovered using IP-MS
Measurement: protein complex by immuno-precipitation followed by mass spectrometry

Genes (304):
ACTG1, ACTG2, AGR3, AHNAK, ANAPC2, ANAPC5, ANAPC7, ANKRD11, ANLN, ANXA2, ANXA6, API5, APRT, ARF3, ARFGAP2, ARHGEF2, ATXN10, BAG6, BUB1B, BUB3, C4B, CAND1, CCAR1, CCAR2, CCNK,
CCT2, CCT3, CCT4, CCT5, CCT6A, CCT7, CCT8, CDC20, CDC23, CDC27, CEP170, CEP97, CHERP, CKAP5, CLASP1, CLASP2, CLTC, CNOT1, CNOT10, CNOT2, CNOT6L, CNOT7, COPA, COPB1, COPB2,
COPG1, COPZ1, CPSF6, CRBN, CSE1L, CSRP3, CTNND1, CUL4A, DCD, DCTN1, DDB1, DDIT4, DDX17, DDX19A, DDX39A, DDX3Y, DDX46, DDX5, DHX9, DIAPH1, DIAPH2, DIAPH3, DLAT, DLST, DNM1L,
DNM2, DSP, DTL, DYNLL2, EEF1A1, EEF1A2, EFTUD2, EIF3F, EIF4A1, EIF4A2, EIF4A3, EIF4G1, ELOB, EPB41L2, EPRS1, EWSR1, EXOC4, FANCI, FHL3, FKBP15, FLNA, FLYWCH2, FOXK1, FUBP1, GAPVD1,
GATAD2A, GATAD2B, GBF1, GCN1, GGA2, GRB10, GTF2I, GTF3C2, GTSE1, HCFC1, HDAC1, HDLBP, HEATR5A, HELLS, HK2, HLTF, HNRNPK, HNRNPM, HNRNPU, HSP90AA1, HSP90AB1, HSP90B1, HSPA1B, HSPA1L, HSPA2,
HSPA5, HSPA6, HSPA8, HSPB1, HSPD1, IGFBP3, IPO4, IPO5, IPO7, IPO8, IPO9, IQGAP1, KCNQ3, KDM5C, KEAP1, KHDRBS1, KIF11, KIF14, KIF23, KIF2C, KIFC1, KPNA1, KPNA5, KPNB1, LAMA1,
LARP1, LIG1, LMNA, LRRC40, MAD1L1, MAD2L1, MAGED2, MAP2K2, MATR3, MOB1A, MSH6, MTA1, MTA2, MTREX, MUC5B, MYH9, NACC1, NCAPD2, NCAPD3, NCAPG, NCBP1, NDRG1, NELFB, NELFCD, NIBAN2,
NIPBL, NIPSNAP2, NOLC1, NONO, NUCLEOLIN, NUDC, NUDT21, NUMA1, NUP153, NUP93, P3H1, PABPC1, PABPC4, PACS1, PARP1, PATL1, PBRM1, PCBP1, PCBP2, PDCD6IP, PDS5A, PDXDC1, PFKP, PHF8, PHGDH,
PKM, POLD1, POLDIP3, POU2F3, PPFIBP1, PRDX1, PRDX2, PRDX4, PRDX6, PRKCI, PRPF8, PTBP1, PUF60, PUM1, RAB3GAP2, RACGAP1, RAD51AP1, RAD54B, RANGAP1, RARS1, RAVER1, RBBP5, RBBP7, RBM17, RFC4,
RIC8B, RIF1, RPA1, RPL11, RPL13, RPLP0, RPRD2, RPS14, RPS16, RPS17, RPS27A, RPS27P9, RPS3, RRN3, RUVBL1, RUVBL2, RXRB, SAMHD1, SCAF4, SCRIB, SEPTIN9, SETD2, SF3B1, SF3B3, SFPQ,
SIN3A, SMARCA4, SMARCE1, SMC1A, SMC2, SMC3, SMC4, SNAPC4, SNRNP200, SNRPN, SPAG9, SQSTM1, SRRM2, SRSF7, SSBP1, SUMO2, SYMPK, TAF15, TANC1, TCP1, TLN1, TOP2A, TOP2B, TRIM21, TRIM28,
TRIM33, TRIP13, TUBA1B, TUBA1C, TUBA3E, TUBB, TUBB2A, TUBB3, TUBB4B, TUBB6, TUBB7P, TUBGCP2, U2AF1, U2AF2, U2SURP, UBA1, UBA5, UBA52, UBE2S, UBE2Z, VCPIP1, VIM, WRNIP1, XPO1, XRCC6,
YWHAE, ZC3HC1, ZMYND8, ZW10

Gene list: BL4165 (DTL)
